limb ataxia
Homo sapiens, Harmonizome dataset HPO Gene-Disease Associations

A kind of ataxia that affects movements of the extremities. (Human Phenotype Ontology, HP_0002070)

Link: http://compbio.charite.de/hpoweb/showterm?id=HP:0002070
Set type: phenotype
Association: gene-phenotype associations by mapping disease genes to disease phenotypes
Measurement: association by data aggregation

Genes (30):
- ABCD1 (ATP binding cassette subfamily D member 1)
- AFG3L2 (AFG3 like matrix AAA peptidase subunit 2)
- ANO10 (anoctamin 10)
- APTX (aprataxin)
- ATXN1 (ataxin 1)
- ATXN10 (ataxin 10)
- ATXN2 (ataxin 2)
- ATXN3 (ataxin 3)
- BEAN1 (brain expressed associated with NEDD4 1)
- CLCN2 (chloride voltage-gated channel 2)
- EEF2 (eukaryotic translation elongation factor 2)
- ELOVL5 (ELOVL fatty acid elongase 5)
- FGF14 (fibroblast growth factor 14)
- FXN (frataxin)
- ITPR1 (inositol 1,4,5-trisphosphate receptor type 1)
- KCNC3 (potassium voltage-gated channel subfamily C member 3)
- KCND3 (potassium voltage-gated channel subfamily D member 3)
- MAN2B1 (mannosidase alpha class 2B member 1)
- NOP56 (NOP56 ribonucleoprotein)
- PDYN (prodynorphin)
- POLG (DNA polymerase gamma, catalytic subunit)
- PRNP (prion protein (Kanno blood group))
- SETX (senataxin)
- SIL1 (SIL1 nucleotide exchange factor)
- SPTBN2 (spectrin beta, non-erythrocytic 2)
- STUB1 (STIP1 homology and U-box containing protein 1)
- SYT14 (synaptotagmin 14)
- TBP (TATA-box binding protein)
- TPP1 (tripeptidyl peptidase 1)
- WWOX (WW domain containing oxidoreductase)
